Organism: Bos taurus
Source: Gene Ontology annotations
Aspect: biological process
Evidence codes: IBA biological aspect of ancestor; IEA electronic annotation; ISS sequence or structural similarity

Genes annotated directly (8):
- JAK1 (Janus kinase 1): involved in, IEA
- JAK2 (Janus kinase 2): involved in, IEA
- JAK3 (Janus kinase 3): involved in, IBA; IEA
- STAT3 (signal transducer and activator of transcription 3): involved in, IBA; IEA; ISS
- STAT5A (signal transducer and activator of transcription 5A): involved in, IBA
- STAT5B (signal transducer and activator of transcription 5B): involved in, IBA; IEA
- STAT6 (signal transducer and activator of transcription 6): involved in, IBA
- TYK2 (tyrosine kinase 2): involved in, IBA; IEA

GO term: growth hormone receptor signaling pathway via JAK-STAT
The process in which STAT proteins (Signal Transducers and Activators of Transcription) are activated by members of the JAK (janus activated kinase) family of tyrosine kinases, following the binding of physiological ligands to the growth hormone receptor. Once activated, STATs dimerize and translocate to the nucleus and modulate the expression of target genes.
Identifier: GO:0060397
Synonyms: JAK-STAT cascade involved in growth hormone signalling pathway
Parent terms: is a growth hormone receptor signaling pathway
